# Glycerophospholipid catabolism

Organism: Rattus norvegicus
Source: Reactome, Enrichment Map gene sets
Note: members projected from human orthologs

Genes (3):
- Gde1 (glycerophosphodiester phosphodiesterase 1)
- Enpp6 (ectonucleotide pyrophosphatase/phosphodiesterase 6)
- Pnpla6 (patatin like domain 6, lysophospholipase)

Identifier: R-RNO-6814848.1
